Compound: SB-317661
Species: Homo sapiens
Database: Probes & Drugs

Targets (4):
- GSK3A (glycogen synthase kinase 3 alpha): biochemical pActivity 6.29
- GSK3B (glycogen synthase kinase 3 beta): biochemical pActivity 6.29
- PIK3CA (phosphatidylinositol-4,5-bisphosphate 3-kinase catalytic subunit alpha): inhibitor; biochemical pActivity 6.7
- CAMK4 (calcium/calmodulin dependent protein kinase IV): inhibitor; biochemical pActivity 5.76
